GO term: p53 binding
Organism: Rattus norvegicus
Source: Gene Ontology annotations
Aspect: molecular function
Evidence codes: IBA biological aspect of ancestor; IDA direct assay; IEA electronic annotation; IMP mutant phenotype; IPI physical interaction; ISO sequence orthology; ISS sequence or structural similarity
Binding to one of the p53 family of proteins.
Identifier: GO:0002039
Parent terms: is a protein binding

Genes annotated directly (14):
- Bcl2l12 (Bcl2 like 12): enables, IEA
- Chd8 (chromodomain helicase DNA binding protein 8): enables, ISS; IEA; ISO
- Dazap2 (DAZ associated protein 2): enables, ISS; IEA; ISO
- Eef2 (eukaryotic translation elongation factor 2): enables, IPI with RGD:11440 PMID:12891704
- Ep300 (EP300 lysine acetyltransferase): enables, IPI with Tp53 PMID:21792911; ISO
- Mdm2 (MDM2 proto-oncogene): enables, IPI with Tp53 PMID:16330492; IPI with Tp53 PMID:23941874; IEA; ISO
- Npm1 (nucleophosmin 1): enables, IPI with Tp53 PMID:15872011
- Plk3 (polo-like kinase 3): enables, ISS; IEA; ISO
- Ppp1r13b (protein phosphatase 1, regulatory subunit 13B): enables, IEA
- Ptges3 (prostaglandin E synthase 3): enables, IDA PMID:9488468
- Stk11 (serine/threonine kinase 11): enables, ISS; ISO
- Tp53bp2 (tumor protein p53 binding protein, 2): enables, IEA; IBA; ISO
- Usp10 (ubiquitin specific peptidase 10): enables, ISS; ISO
- Ybx1 (Y box binding protein 1): enables, IMP PMID:16158057

Genes annotated directly: enables, IEA; ISO (22):
Nop53, Trim24, Triap1, Nuak1, Rnf125, Blm, Pou4f2, Ehmt2, Rnf20, Ankrd1, Smyd2, Mul1, Gata1, Cdkn2aip, Brd7, Pttg1ip, Trim29, Dusp26, Prmt5, Mapkapk5, Tp63, Ehmt1

Genes annotated directly: enables, ISO (38):
- Cdk5 (cyclin-dependent kinase 5)
- Brd4 (bromodomain containing 4)
- Tp73 (tumor protein p73)
- Taf3 (TATA-box binding protein associated factor 3)
- Psme3 (proteasome activator subunit 3)
- Rchy1 (ring finger and CHY zinc finger domain containing 1)
- Sirt1 (sirtuin 1)
- Armc10 (armadillo repeat containing 10)
- Tp53 (tumor protein p53)
- Ntrk3 (neurotrophic receptor tyrosine kinase 3)
- Setd7 (SET domain containing 7, histone lysine methyltransferase)
- Axin1 (axin 1)
- Kdm1a (lysine demethylase 1A)
- Muc1 (mucin 1, cell surface associated)
- Taf9 (TATA-box binding protein associated factor 9)
- Hspd1 (heat shock protein family D (Hsp60) member 1)
- Rfwd3 (ring finger and WD repeat domain 3)
- Daxx (death-domain associated protein)
- Hif1a (hypoxia inducible factor 1 subunit alpha)
- Cdkn2a (cyclin-dependent kinase inhibitor 2A)
- Rffl (ring finger and FYVE-like domain containing E3 ubiquitin protein ligase)
- Usp7 (ubiquitin specific peptidase 7)
- Kdm8 (lysine demethylase 8)
- Tp53rka (Tp53 tumor protein p53 regulating kinase A)
- Crebbp (CREB binding lysine acetyltransferase)
- Zfp385b (zinc finger protein 385B)
- Taf1 (TATA-box binding protein associated factor 1)
- Brca1 (BRCA1, DNA repair associated)
- Tep1 (telomerase associated protein 1)
- Tp53bp1 (tumor protein p53 binding protein 1)
- Rnf34 (ring finger protein 34)
- Hdac1 (histone deacetylase 1)
- Msx1 (msh homeobox 1)
- Gsk3b (glycogen synthase kinase 3 beta)
- Smarcb1 (SWI/SNF related BAF chromatin remodeling complex subunit B1)
- Htt (huntingtin)
- Zfp385a (zinc finger protein 385A)
- Smarca4 (SWI/SNF related BAF chromatin remodeling complex subunit ATPase 4)
